Organism: Xenopus tropicalis
Source: Alliance of Genome Resources disease annotations
Evidence codes: IEA electronic annotation

Associated genes (1):
- dyrk1a (dual specificity tyrosine-(Y)-phosphorylation regulated kinase 1A): implicated via orthology, IEA based on DYRK1A (Hsa), Dyrk1a (Mmu)

Disease: autosomal dominant intellectual developmental disorder 7
An autosomal dominant intellectual developmental disorder that is characterized by intellectual disability including impaired speech development, autism spectrum disorder including anxious and/or stereotypic behavior problems, and microcephaly and that has material basis in an autosomal dominant mutation of the DYRK1A gene on chromosome 21q22.13.
Identifier: DOID:0070037
Synonyms: autosomal dominant mental retardation 7; autosomal dominant non-syndromic intellectual disability 7; DYRK1A-RELATED CONDITION; DYRK1A-RELATED DISORDER; DYRK1A-RELATED INTELLECTUAL DISABILITY SYNDROME; DYRK1A syndrome
Parent terms: is a autosomal dominant intellectual developmental disorder
